Compounds and their targets, DGIdb
Organism: Homo sapiens

Imidazole derivative 6: CNR1 (TTD)
N-(arylalkyl)-1H-indole-2-sulfonic acid amide derivative 2: CNR1 (TTD)
PMID26161824-Compound-69: CNR1 (TTD)
Pyrano[2,3-b]pyridine derivative 1: CNR1 (TTD)
Pyrano[2,3-b]pyridine derivative 2: CNR1 (TTD)
Pyrazole derivative 11: CNR1 (TTD)
Pyrazole derivative 16: CNR1 (TTD)
Pyrazole derivative 19: CNR1 (TTD)
Pyrazole derivative 22: CNR1 (TTD)
Pyrazole derivative 30: CNR1 (TTD)
Pyrazole derivative 33: CNR1 (TTD)
Pyrazole derivative 37: CNR1 (TTD)
Pyrazole derivative 59: CNR1 (TTD)
Pyrazoline derivative 1: CNR1 (TTD)
Pyrazoline derivative 10: CNR1 (TTD)
Pyrazolo[1,5-a]pyrimidine derivative 1: CNR1 (TTD)
Pyrazolo[1,5-a]pyrimidine derivative 10: CNR1 (TTD)
Pyrazolo[1,5-a]pyrimidine derivative 6: CNR1 (TTD)
Pyridotriazolopyrimidine derivative 3: CNR1 (TTD)
Sulfonylated piperazine derivative 1: CNR1 (TTD)
Sulfonylated piperazine derivative 3: CNR1 (TTD)
Tetra-hydro-1H-1,2,6-triazaazulene derivative 1: CNR1 (TTD)
TEBIPENEM: CNR1 (TTD)
1,2,4,5-tetra-substituted imidazole derivative 1: CNR1 (TTD)
1,2,4-tri-substituted imidazoline derivative 1: CNR1 (TTD)
Aminoazetidine derivative 1: CNR1 (TTD)
Azetidine-1-carboxamide derivative 1: CNR1 (TTD)
Benzimidazole derivative 1: CNR1 (TTD)
Carboxamide derivative 1: CNR1 (TTD)
Diaryl piperazine derivative 2: CNR1 (TTD)
Diphenyl purine derivative 3: CNR1 (TTD)
Diphenyl purine derivative 4: CNR1 (TTD)
Hydrazide derivative 1: CNR1 (TTD)
Imidazole derivative 5: CNR1 (TTD)
Imidazole derivative 7: CNR1 (TTD)
Imidazolidine-2,4-dione derivative 2: CNR1 (TTD)
N-(arylalkyl)-1H-indole-2-sulfonic acid amide derivative 1: CNR1 (TTD)
Piperazine derivative 1: CNR1 (TTD)
Piperazine derivative 2: CNR1 (TTD)
Purine derivative 1: CNR1 (TTD)
